Organism: Schizosaccharomyces pombe
Source: Gene Ontology annotations
Aspect: cellular component
Evidence codes: IBA biological aspect of ancestor

Genes annotated directly (2):
- noc4 (Mak21 family protein): part of, IBA
- nop14 (U3 snoRNP protein Nop14): part of, IBA

GO term: Noc4p-Nop14p complex
A heterodimer associated with precursors of the eukaryotic small ribosomal subunit, including the 90S preribosome; involved in small subunit biogenesis.
Identifier: GO:0030692
Synonyms: Nop7 complex; Nop7 subcomplex
Parent terms: is a Noc complex; part of 90S preribosome; part of preribosome, small subunit precursor
